Gene list: LINC00380
Species: Homo sapiens
Database: Enrichr library lncHUB lncRNA Co-Expression
Set type: genes whose expression correlates most with the named gene across public RNA-seq samples
Resource: https://amp.pharm.mssm.edu/lnchub/

Genes (100):
- SCIN (scinderin)
- WNT9B (Wnt family member 9B)
- BICDL1 (BICD family like cargo adaptor 1)
- GAGE12J (G antigen 12J)
- PAGE2B (PAGE family member 2B)
- DLX2 (distal-less homeobox 2)
- ARHGAP24 (Rho GTPase activating protein 24)
- IGDCC3 (immunoglobulin superfamily DCC subclass member 3)
- HOGA1 (4-hydroxy-2-oxoglutarate aldolase 1)
- TUBA3C (tubulin alpha 3c)
- POU3F3 (POU class 3 homeobox 3)
- PPP1R1A (protein phosphatase 1 regulatory inhibitor subunit 1A)
- SCNN1G (sodium channel epithelial 1 subunit gamma)
- ADAM18 (ADAM metallopeptidase domain 18)
- SSX2 (SSX family member 2)
- RARB (retinoic acid receptor beta)
- IGFBP7 (insulin like growth factor binding protein 7)
- GPC2 (glypican 2)
- PRKN (parkin RBR E3 ubiquitin protein ligase)
- PDE1A (phosphodiesterase 1A)
- PRR35 (proline rich 35)
- ZPLD1 (zona pellucida like domain containing 1)
- EGF (epidermal growth factor)
- MFAP3L (microfibril associated protein 3 like)
- UXS1 (UDP-glucuronate decarboxylase 1)
- CDKL1 (cyclin dependent kinase like 1)
- DZIP1 (DAZ interacting zinc finger protein 1)
- CLCNKB (chloride voltage-gated channel Kb)
- CRYZ (crystallin zeta)
- SSX2B (SSX family member 2B)
- CLDN19 (claudin 19)
- TSPAN33 (tetraspanin 33)
- CDH16 (cadherin 16)
- HSPA2 (heat shock protein family A (Hsp70) member 2)
- FOXR2 (forkhead box R2)
- PFKFB3 (6-phosphofructo-2-kinase/fructose-2,6-biphosphatase 3)
- TMEM72 (transmembrane protein 72)
- ATP1B1 (ATPase Na+/K+ transporting subunit beta 1)
- SLC6A12 (solute carrier family 6 member 12)
- H2BW1 (H2B.W histone 1)
- LHX8 (LIM homeobox 8)
- CYFIP2 (cytoplasmic FMR1 interacting protein 2)
- SPRY4 (sprouty RTK signaling antagonist 4)
- EMX1 (empty spiracles homeobox 1)
- RAP1GAP (RAP1 GTPase activating protein)
- ATP5F1A (ATP synthase F1 subunit alpha)
- CASR (calcium sensing receptor)
- PTGER3 (prostaglandin E receptor 3)
- GABRR1 (gamma-aminobutyric acid type A receptor subunit rho1)
- CCDC198 (coiled-coil domain containing 198)
- ESRRB (estrogen related receptor beta)
- AQP2 (aquaporin 2)
- DLX1 (distal-less homeobox 1)
- AIF1L (allograft inflammatory factor 1 like)
- PRKAA2 (protein kinase AMP-activated catalytic subunit alpha 2)
- MAGEA11 (MAGE family member A11)
- PLCL1 (phospholipase C like 1 (inactive))
- MAEL (maelstrom spermatogenic transposon silencer)
- COBLL1 (cordon-bleu WH2 repeat protein like 1)
- MAGEB10 (MAGE family member B10)
- MAGEB1 (MAGE family member B1)
- GAGE10 (G antigen 10)
- SLC14A2 (solute carrier family 14 member 2)
- TEX13C (TEX13 family member C)
- FXYD4 (FXYD domain containing ion transport regulator 4)
- RANBP3L (RAN binding protein 3 like)
- FXYD2 (FXYD domain containing ion transport regulator 2)
- HOXD8 (homeobox D8)
- SLC9A3 (solute carrier family 9 member A3)
- MAL (mal, T cell differentiation protein (MAL blood group))
- MRPS6 (mitochondrial ribosomal protein S6)
- CLCN5 (Cl-/H+ antiporter 5)
- STARD8 (StAR related lipid transfer domain containing 8)
- DUSP9 (dual specificity phosphatase 9)
- OVCH2 (ovochymase 2)
- ESRRG (estrogen related receptor gamma)
- SLC60A1 (solute carrier family 60 member 1)
- ADGRF3 (adhesion G protein-coupled receptor F3)
- SLC12A1 (solute carrier family 12 member 1)
- UMOD (uromodulin)
- BSND (barttin CLCNK type accessory subunit beta)
- IVNS1ABP (influenza virus NS1A binding protein)
- PAQR5 (progestin and adipoQ receptor family member 5)
- IL17RD (interleukin 17 receptor D)
- USP2 (ubiquitin specific peptidase 2)
- SLC16A12 (solute carrier family 16 member 12)
- SIM1 (SIM bHLH transcription factor 1)
- SLC5A3 (solute carrier family 5 member 3)
- TMEM207 (transmembrane protein 207)
- DNAJC11 (DnaJ heat shock protein family (Hsp40) member C11)
- FXYD6-FXYD2 (FXYD6-FXYD2 readthrough)
- NTN4 (netrin 4)
- AVPR2 (arginine vasopressin receptor 2)
- EVC (EvC ciliary complex subunit 1)
- TRIL (TLR4 interactor with leucine rich repeats)
- PKHD1 (PKHD1 ciliary IPT domain containing fibrocystin/polyductin)
- CLCNKA (chloride voltage-gated channel Ka)
- CLDN10 (claudin 10)
- KCNJ1 (potassium inwardly rectifying channel subfamily J member 1)
- CYS1 (cystin 1)
